# nuclear pore (GO:0005643)

Organism: Rattus norvegicus
Source: miEAA, GO Annotations indirect mature

microRNAs (1):
rno-miR-434-3p
